CILK1, MAK, MOK protein kinase family
Homo sapiens, HGNC gene groups

The CILK1, MAK and MOK protein kinases are subfamily of CMGC kinases that share very similar N-terminal catalytic domains but differ markedly in the structural organization and features in their C-terminal non-catalytic domains. References: PMID:24244486.

Identifier: HGNC group 3482
Parent terms: subgroup of CMGC kinase families

Members (3):
- MOK (MOK protein kinase)
- MAK (male germ cell associated kinase)
- CILK1 (ciliogenesis associated kinase 1)
